CTC-471F3.6
Homo sapiens, miEAA, NPInter mature

microRNAs (4):
- hsa-miR-323a-3p
- hsa-miR-132-3p
- hsa-miR-33a-3p
- hsa-miR-33b-3p
